# Cxcl12 co-expressed, Embryonic fibroblasts

Organism: Mus musculus
Source: singleCellBase
Tissue: Embryonic fibroblasts

Markers, PMID 30712874 (36):
Ccn5 Sned1 Ube2l6 Tbx15 Lcn2 Il1r1 Ifi203 Col5a2 B2m Fibin Col3a1 Il13ra1 Mme Nenf Eid1 Zbp1 Slc16a1 Hs6st2 Igfbp5 Slc16a2 Lbp Serping1 Srpx Gpm6b Bbln
Ptx3 Pfkfb3 Dclk1 Cpxm1 Cst3 Ism1 Cp Apln Bgn Capn6 Fgf7

Papers: Optimal-Transport Analysis of Single-Cell Gene Expression Identifies Developmental Trajectories in Reprogramming
